microRNA set: Ralgps2
Species: Mus musculus
Database: miEAA, miRTarBase mature

microRNAs (1):
- mmu-miR-450b-5p
